retinitis pigmentosa 108
Homo sapiens, Rat Genome Database disease ontology annotations

A retinitis pigmentosa that is characterized by onset of symptoms later in life (fourth to fifth decades) and that has material basis in homozygous or compound heterozygous mutation in the SAXO6 gene on chromosome 12q15. Most affected individuals experience photophobia and reduced visual acuity, and funduscopy shows the typical changes of RP, with optic disc pallor, retinal vessel attenuation, and bone-spicule pigmentary changes in the midperiphery.

Identifier: DOID:0051101
Synonyms: RP108
Parent terms: is a autosomal recessive disease; is a retinitis pigmentosa
Evidence codes: IAGP association of genotype and phenotype

Genes annotated directly (1):
- SAXO6 (stabilizer of axonemal microtubules 6): IAGP from OMIM; IAGP from ClinVar PMID:25741868
